# poly(U) RNA binding (GO:0008266)

Organism: Homo sapiens
Source: miEAA, GO Annotations indirect mature

microRNAs (563):
hsa-let-7a-5p, hsa-let-7b-5p, hsa-let-7e-5p, hsa-miR-1-3p, hsa-miR-1-5p, hsa-miR-101-3p, hsa-miR-106a-5p, hsa-miR-106b-3p, hsa-miR-106b-5p, hsa-miR-10a-5p, hsa-miR-10b-5p, hsa-miR-1203, hsa-miR-1206, hsa-miR-1227-3p, hsa-miR-1228-3p, hsa-miR-1236-3p, hsa-miR-1238-3p, hsa-miR-124-3p, hsa-miR-1245a, hsa-miR-1247-5p, hsa-miR-1249-3p, hsa-miR-1256, hsa-miR-125a-5p, hsa-miR-125b-2-3p, hsa-miR-125b-5p,
hsa-miR-1270, hsa-miR-1271-3p, hsa-miR-1273h-5p, hsa-miR-1276, hsa-miR-1277-3p, hsa-miR-1277-5p, hsa-miR-1283, hsa-miR-1285-3p, hsa-miR-129-5p, hsa-miR-1290, hsa-miR-1295a, hsa-miR-1298-5p, hsa-miR-1299, hsa-miR-1303, hsa-miR-1304-3p, hsa-miR-1307-3p, hsa-miR-130a-3p, hsa-miR-130b-3p, hsa-miR-130b-5p, hsa-miR-1323, hsa-miR-1324, hsa-miR-1343-3p, hsa-miR-136-3p, hsa-miR-136-5p, hsa-miR-139-3p,
hsa-miR-140-3p, hsa-miR-142-5p, hsa-miR-143-5p, hsa-miR-144-3p, hsa-miR-1468-3p, hsa-miR-146a-5p, hsa-miR-146b-3p, hsa-miR-148a-3p, hsa-miR-148b-3p, hsa-miR-149-3p, hsa-miR-149-5p, hsa-miR-152-3p, hsa-miR-155-5p, hsa-miR-16-1-3p, hsa-miR-16-2-3p, hsa-miR-16-5p, hsa-miR-17-3p, hsa-miR-17-5p, hsa-miR-181a-5p, hsa-miR-181b-5p, hsa-miR-181c-5p, hsa-miR-181d-5p, hsa-miR-183-3p, hsa-miR-185-5p, hsa-miR-186-5p,
hsa-miR-188-5p, hsa-miR-18a-3p, hsa-miR-18b-5p, hsa-miR-190a-3p, hsa-miR-1910-3p, hsa-miR-1910-5p, hsa-miR-1913, hsa-miR-1915-3p, hsa-miR-192-5p, hsa-miR-193a-5p, hsa-miR-193b-3p, hsa-miR-194-5p, hsa-miR-195-3p, hsa-miR-196a-5p, hsa-miR-197-3p, hsa-miR-19a-3p, hsa-miR-19b-3p, hsa-miR-200b-3p, hsa-miR-200c-3p, hsa-miR-202-3p, hsa-miR-203a-3p, hsa-miR-204-3p, hsa-miR-204-5p, hsa-miR-2053, hsa-miR-20a-5p,
hsa-miR-20b-5p, hsa-miR-21-5p, hsa-miR-211-5p, hsa-miR-2113, hsa-miR-214-5p, hsa-miR-215-5p, hsa-miR-218-5p, hsa-miR-221-3p, hsa-miR-221-5p, hsa-miR-222-3p, hsa-miR-224-5p, hsa-miR-2355-5p, hsa-miR-24-3p, hsa-miR-2467-3p, hsa-miR-25-3p, hsa-miR-25-5p, hsa-miR-2682-3p, hsa-miR-2682-5p, hsa-miR-26b-5p, hsa-miR-27b-3p, hsa-miR-28-5p, hsa-miR-297, hsa-miR-302f, hsa-miR-30a-3p, hsa-miR-30a-5p,
hsa-miR-30b-3p, hsa-miR-30c-1-3p, hsa-miR-30c-2-3p, hsa-miR-30c-5p, hsa-miR-30d-3p, hsa-miR-30d-5p, hsa-miR-30e-3p, hsa-miR-31-3p, hsa-miR-3119, hsa-miR-3122, hsa-miR-3123, hsa-miR-3124-3p, hsa-miR-3125, hsa-miR-3133, hsa-miR-3135b, hsa-miR-3139, hsa-miR-3150b-3p, hsa-miR-3154, hsa-miR-3155a, hsa-miR-3155b, hsa-miR-3157-5p, hsa-miR-3167, hsa-miR-3173-3p, hsa-miR-3173-5p, hsa-miR-3175,
hsa-miR-3178, hsa-miR-3179, hsa-miR-3182, hsa-miR-3187-5p, hsa-miR-3190-3p, hsa-miR-3190-5p, hsa-miR-3192-5p, hsa-miR-3198, hsa-miR-3199, hsa-miR-32-5p, hsa-miR-3200-3p, hsa-miR-3202, hsa-miR-320a-3p, hsa-miR-320e, hsa-miR-324-3p, hsa-miR-325, hsa-miR-329-3p, hsa-miR-331-3p, hsa-miR-335-3p, hsa-miR-335-5p, hsa-miR-33a-3p, hsa-miR-33a-5p, hsa-miR-33b-5p, hsa-miR-340-5p, hsa-miR-342-3p,
hsa-miR-34a-5p, hsa-miR-34b-5p, hsa-miR-34c-5p, hsa-miR-3609, hsa-miR-361-3p, hsa-miR-3613-3p, hsa-miR-362-3p, hsa-miR-363-3p, hsa-miR-3652, hsa-miR-365a-5p, hsa-miR-365b-5p, hsa-miR-3661, hsa-miR-3665, hsa-miR-367-3p, hsa-miR-3674, hsa-miR-3681-5p, hsa-miR-3684, hsa-miR-3688-3p, hsa-miR-3689a-3p, hsa-miR-3689b-3p, hsa-miR-3689c, hsa-miR-3689d, hsa-miR-369-3p, hsa-miR-370-3p, hsa-miR-3714,
hsa-miR-371b-3p, hsa-miR-374a-5p, hsa-miR-374b-5p, hsa-miR-377-5p, hsa-miR-378g, hsa-miR-380-5p, hsa-miR-382-5p, hsa-miR-383-3p, hsa-miR-383-5p, hsa-miR-3913-5p, hsa-miR-3916, hsa-miR-3924, hsa-miR-3925-5p, hsa-miR-3926, hsa-miR-3973, hsa-miR-3975, hsa-miR-3976, hsa-miR-423-3p, hsa-miR-423-5p, hsa-miR-4252, hsa-miR-4262, hsa-miR-4275, hsa-miR-4276, hsa-miR-4282, hsa-miR-4284,
hsa-miR-429, hsa-miR-4302, hsa-miR-4306, hsa-miR-4307, hsa-miR-4309, hsa-miR-4311, hsa-miR-4325, hsa-miR-433-3p, hsa-miR-4423-3p, hsa-miR-4423-5p, hsa-miR-4428, hsa-miR-4430, hsa-miR-4432, hsa-miR-4436b-3p, hsa-miR-4446-5p, hsa-miR-4457, hsa-miR-4468, hsa-miR-4476, hsa-miR-4484, hsa-miR-4486, hsa-miR-449c-3p, hsa-miR-449c-5p, hsa-miR-4503, hsa-miR-4504, hsa-miR-450a-1-3p,
hsa-miR-4511, hsa-miR-4517, hsa-miR-4519, hsa-miR-4524a-3p, hsa-miR-4531, hsa-miR-4533, hsa-miR-4534, hsa-miR-4536-5p, hsa-miR-4537, hsa-miR-4539, hsa-miR-454-5p, hsa-miR-455-3p, hsa-miR-455-5p, hsa-miR-4632-5p, hsa-miR-4638-5p, hsa-miR-4639-3p, hsa-miR-4644, hsa-miR-4653-3p, hsa-miR-4662a-5p, hsa-miR-4666a-5p, hsa-miR-4670-3p, hsa-miR-4690-3p, hsa-miR-4697-3p, hsa-miR-4698, hsa-miR-4699-5p,
hsa-miR-4703-3p, hsa-miR-4705, hsa-miR-4720-5p, hsa-miR-4724-5p, hsa-miR-4726-3p, hsa-miR-4728-5p, hsa-miR-4729, hsa-miR-4736, hsa-miR-4747-5p, hsa-miR-4753-3p, hsa-miR-4755-5p, hsa-miR-4768-3p, hsa-miR-4768-5p, hsa-miR-4772-3p, hsa-miR-4772-5p, hsa-miR-4773, hsa-miR-4781-3p, hsa-miR-4782-5p, hsa-miR-4784, hsa-miR-4793-3p, hsa-miR-4795-3p, hsa-miR-4796-3p, hsa-miR-4799-3p, hsa-miR-4802-3p, hsa-miR-4802-5p,
hsa-miR-4803, hsa-miR-484, hsa-miR-485-3p, hsa-miR-485-5p, hsa-miR-490-3p, hsa-miR-491-3p, hsa-miR-494-3p, hsa-miR-495-3p, hsa-miR-499a-5p, hsa-miR-5000-5p, hsa-miR-5006-3p, hsa-miR-5007-3p, hsa-miR-5010-3p, hsa-miR-5011-5p, hsa-miR-505-5p, hsa-miR-5090, hsa-miR-5093, hsa-miR-513b-5p, hsa-miR-515-5p, hsa-miR-516b-5p, hsa-miR-5189-5p, hsa-miR-5190, hsa-miR-5196-5p, hsa-miR-519d-3p, hsa-miR-519e-5p,
hsa-miR-520d-5p, hsa-miR-520g-3p, hsa-miR-520h, hsa-miR-524-3p, hsa-miR-524-5p, hsa-miR-525-3p, hsa-miR-526b-3p, hsa-miR-526b-5p, hsa-miR-539-3p, hsa-miR-542-3p, hsa-miR-544a, hsa-miR-548a-5p, hsa-miR-548ab, hsa-miR-548ac, hsa-miR-548ad-5p, hsa-miR-548ae-3p, hsa-miR-548ae-5p, hsa-miR-548ah-3p, hsa-miR-548ah-5p, hsa-miR-548aj-3p, hsa-miR-548aj-5p, hsa-miR-548ak, hsa-miR-548am-3p, hsa-miR-548am-5p, hsa-miR-548an,
hsa-miR-548ap-5p, hsa-miR-548aq-3p, hsa-miR-548aq-5p, hsa-miR-548ar-5p, hsa-miR-548as-5p, hsa-miR-548au-5p, hsa-miR-548aw, hsa-miR-548ay-5p, hsa-miR-548b-5p, hsa-miR-548bb-3p, hsa-miR-548bb-5p, hsa-miR-548c-5p, hsa-miR-548d-3p, hsa-miR-548d-5p, hsa-miR-548e-5p, hsa-miR-548f-5p, hsa-miR-548g-3p, hsa-miR-548g-5p, hsa-miR-548h-3p, hsa-miR-548h-5p, hsa-miR-548i, hsa-miR-548j-3p, hsa-miR-548j-5p, hsa-miR-548o-3p, hsa-miR-548o-5p,
hsa-miR-548p, hsa-miR-548s, hsa-miR-548w, hsa-miR-548x-3p, hsa-miR-548x-5p, hsa-miR-548y, hsa-miR-548z, hsa-miR-549a-3p, hsa-miR-550a-3-5p, hsa-miR-550a-5p, hsa-miR-550b-2-5p, hsa-miR-555, hsa-miR-5588-5p, hsa-miR-559, hsa-miR-5590-3p, hsa-miR-561-3p, hsa-miR-563, hsa-miR-567, hsa-miR-5685, hsa-miR-5688, hsa-miR-5690, hsa-miR-5692a, hsa-miR-5692b, hsa-miR-5692c, hsa-miR-5693,
hsa-miR-5702, hsa-miR-5706, hsa-miR-576-3p, hsa-miR-578, hsa-miR-582-5p, hsa-miR-583, hsa-miR-587, hsa-miR-590-3p, hsa-miR-595, hsa-miR-606, hsa-miR-6071, hsa-miR-6077, hsa-miR-6086, hsa-miR-612, hsa-miR-6128, hsa-miR-6134, hsa-miR-615-3p, hsa-miR-617, hsa-miR-620, hsa-miR-621, hsa-miR-627-3p, hsa-miR-630, hsa-miR-631, hsa-miR-6499-3p, hsa-miR-6499-5p,
hsa-miR-6501-5p, hsa-miR-6503-3p, hsa-miR-6504-3p, hsa-miR-6505-3p, hsa-miR-6505-5p, hsa-miR-6510-5p, hsa-miR-6511a-5p, hsa-miR-6513-5p, hsa-miR-6514-3p, hsa-miR-6515-3p, hsa-miR-6516-5p, hsa-miR-652-3p, hsa-miR-657, hsa-miR-658, hsa-miR-665, hsa-miR-670-3p, hsa-miR-6721-5p, hsa-miR-6722-5p, hsa-miR-6731-5p, hsa-miR-6733-3p, hsa-miR-6735-5p, hsa-miR-6736-3p, hsa-miR-6738-3p, hsa-miR-6740-5p, hsa-miR-6741-3p,
hsa-miR-6741-5p, hsa-miR-6742-3p, hsa-miR-6748-5p, hsa-miR-6758-5p, hsa-miR-6764-5p, hsa-miR-6770-5p, hsa-miR-6775-5p, hsa-miR-6776-5p, hsa-miR-6777-5p, hsa-miR-6779-5p, hsa-miR-6780a-3p, hsa-miR-6780a-5p, hsa-miR-6781-3p, hsa-miR-6781-5p, hsa-miR-6783-3p, hsa-miR-6783-5p, hsa-miR-6785-5p, hsa-miR-6788-5p, hsa-miR-6792-5p, hsa-miR-6799-3p, hsa-miR-6799-5p, hsa-miR-6808-3p, hsa-miR-6808-5p, hsa-miR-6809-3p, hsa-miR-6811-3p,
hsa-miR-6815-5p, hsa-miR-6819-3p, hsa-miR-6824-5p, hsa-miR-6828-3p, hsa-miR-6832-3p, hsa-miR-6832-5p, hsa-miR-6833-3p, hsa-miR-6838-3p, hsa-miR-6840-3p, hsa-miR-6841-3p, hsa-miR-6849-5p, hsa-miR-6851-5p, hsa-miR-6852-5p, hsa-miR-6856-3p, hsa-miR-6856-5p, hsa-miR-6859-5p, hsa-miR-6860, hsa-miR-6865-5p, hsa-miR-6866-3p, hsa-miR-6871-5p, hsa-miR-6873-3p, hsa-miR-6876-5p, hsa-miR-6877-3p, hsa-miR-6877-5p, hsa-miR-6879-5p,
hsa-miR-6880-5p, hsa-miR-6881-3p, hsa-miR-6883-3p, hsa-miR-6883-5p, hsa-miR-6884-5p, hsa-miR-6885-3p, hsa-miR-6888-5p, hsa-miR-6889-5p, hsa-miR-6890-3p, hsa-miR-6891-5p, hsa-miR-6893-3p, hsa-miR-6893-5p, hsa-miR-7-1-3p, hsa-miR-7-2-3p, hsa-miR-7-5p, hsa-miR-708-5p, hsa-miR-7106-5p, hsa-miR-7111-3p, hsa-miR-7151-3p, hsa-miR-7154-5p, hsa-miR-744-3p, hsa-miR-744-5p, hsa-miR-7515, hsa-miR-758-3p, hsa-miR-769-5p,
hsa-miR-7703, hsa-miR-7843-5p, hsa-miR-7850-5p, hsa-miR-7851-3p, hsa-miR-7976, hsa-miR-7977, hsa-miR-8052, hsa-miR-8056, hsa-miR-8060, hsa-miR-8063, hsa-miR-8073, hsa-miR-8075, hsa-miR-8076, hsa-miR-8079, hsa-miR-8082, hsa-miR-8085, hsa-miR-8087, hsa-miR-8088, hsa-miR-8485, hsa-miR-873-5p, hsa-miR-874-3p, hsa-miR-875-3p, hsa-miR-876-5p, hsa-miR-877-3p, hsa-miR-885-3p,
hsa-miR-887-5p, hsa-miR-888-3p, hsa-miR-92a-3p, hsa-miR-92b-3p, hsa-miR-93-3p, hsa-miR-93-5p, hsa-miR-939-3p, hsa-miR-940, hsa-miR-942-3p, hsa-miR-942-5p, hsa-miR-9500, hsa-miR-96-5p, hsa-miR-98-5p
